tripeptide transport
Candida albicans SC5314, Gene Ontology annotations

The directed movement of a tripeptide, a compound containing three amino acids linked together by peptide bonds, into, out of or within a cell, or between cells, by means of some agent such as a transporter or pore.

Identifier: GO:0042939
Parent terms: is a oligopeptide transport
Child terms with annotated genes: glutathione transport (2); tripeptide transmembrane transport (2)
Aspect: biological process
Evidence codes: IBA biological aspect of ancestor; IMP mutant phenotype

Genes annotated directly (3):
- OPT7 (Opt7p): acts upstream of or within, IMP PMID:21994941
- PTR22 (Ptr22p): acts upstream of or within, IMP PMID:23376942
- PTR2 (Ptr2p): acts upstream of or within, IMP PMID:23376942

Genes annotated directly: involved in, IBA (4):
DAL9, DAL52, DAL5, DAL8

Further genes annotated to more specific terms (1):
- YCF1 (ATP-binding cassette glutathione S-conjugate transporter)
